Disease: Carvajal syndrome
Species: Xenopus laevis
Database: Alliance of Genome Resources disease annotations
Description: A Naxos disease that is characterized by dilated cardiomyopathy, woolly hair, and keratoderma that has material basis in homozygous mutation in the desmoplakin gene on chromosome 6p24.
Identifier: DOID:0090128
Synonyms: ARRHYTHMOGENIC CARDIOMYOPATHY WITH WOOLY HAIR AND KERATODERMA; DCWHK; dilated cardiomyopathy with woolly hair and keratoderma; dilated cardiomyopathy, woolly hair, keratoderma; Epidermolytic palmoplantar keratoderma, woolly hair, and dilated cardiomyopathy; palmoplantar keratoderma with left ventricular cardiomyopathy and woolly hair
Parent terms: is a palmoplantar keratoderma and woolly hair; is a Naxos disease; is a dilated cardiomyopathy; is a syndrome
Evidence codes: IEA electronic annotation

Associated genes (2):
- dsp.L (desmoplakin L homeolog): implicated via orthology, IEA based on DSP (Hsa)
- dsp.S (desmoplakin S homeolog): implicated via orthology, IEA based on DSP (Hsa)
